Set: true hermaphroditism
Species: Homo sapiens
Database: Harmonizome dataset HPO Gene-Disease Associations
Description: The presence of both ovarian and testicular tissues either in the same or in opposite gonads. Affected persons have ambiguous genitalia and may have 46,XX or 46,XY karyotypes or 46,XX/XY mosaicism. (Human Phenotype Ontology, HP_0010459)
Link: http://compbio.charite.de/hpoweb/showterm?id=HP:0010459
Set type: phenotype
Association: gene-phenotype associations by mapping disease genes to disease phenotypes
Measurement: association by data aggregation

Genes (15):
B9D1, B9D2, CC2D2A, CEP290, MKS1, RPGRIP1, RPGRIP1L, SOX9, SRY, TCTN2, TMEM216, TMEM231, TMEM67, WDPCP, WT1
